AHR (aryl hydrocarbon receptor)
Homo sapiens, ChEA3 tissue library, retina

Content: genes co-expressed with the factor in samples of this tissue

Co-expressed genes (300):
SSPN, UACA, PDGFC, PDLIM5, NR3C1, PLOD2, SUSD5, ZMAT3, EFEMP1, ENDOD1, REEP3, NACC2, PHACTR2, KANK2, TNS3, ARHGAP18, GBE1, CSF1, B3GNT9, DDR2, GNG12, PRSS23, WWTR1, LAMC1, IGFBP7,
LPCAT2, VEPH1, INPP4B, BNC2, C5orf15, KLHL5, FAM114A1, NOTCH2, TRIM5, TRAM2, ADAM12, NEK7, FKBP9, SETD7, RHOJ, RPS27L, PLEKHA2, PAPSS2, TNFRSF1A, ADAMTS12, PLPP4, DPYD, DCBLD1, PML, B4GALT1,
ADAM9, NEK6, KCTD4, CTSB, CRIM1, CREB3L2, GBP1, NMI, PARVA, GALNT2, LRP10, RRBP1, PLK2, ITGB5, FUT8, CAST, WDFY1, RARG, PAWR, PRR16, GOLM2, JSRP1, FHL3, PLS3, FOXS1,
SPOCK1, LOX, PLSCR4, SELPLG, CHP1, CCDC9B, PARP4, SEC24D, ZCCHC24, LIMS1, RUNX2, DHX58, GALNT10, HEXIM1, MMP14, UBA7, SEMA3C, FBN1, LAMP2, MET, SYNC, PHLDA3, CCDC80, RP11-598P20.5, VAMP5,
VCL, C6orf89, ELF1, POGLUT3, IFNWP19, COL8A1, ALCAM, MEF2A, BAG3, ABCC1, HTR7P1, SWAP70, SYPL1, SSH1, MSRB3, TGFBR2, RSU1, RP11-295K3.1, SNED1, TPM1, PAM, FZD1, GLTP, DEGS1, LTBP3,
RHBDF1, CRTAP, WWC2, NBPF14, DAB2, VEGFC, MYLK, ANXA5, EHD2, CYBRD1, WWC3, TMEM217, GATA6, SIX1, ACTN4, CAPN2, MICALL2, RAB12, SH3RF2, IFNA1, ASPH, ANXA2, SUCLG2, AC090094.1, AMOTL1,
NTN4, ELK3, CHST3, ITGB1, TAGLN2, MYL12B, ITGA7, TNS2, SGMS2, INSYN2B, NAV1, TLR4, TRIM8, GINM1, DOK1, SH3RF1, FLOT1, EMP3, FAM120A, FTH1P15, ALG1L6P, RP11-651P23.4, EXT1, TP53, TAX1BP3,
SIX4, LAMP1, FOXD1, GLIS1, DENND10P1, FSTL1, LRP1, ANXA11, HEG1, YES1, TLN1, PCED1B, PCDHGA11, PMS2P10, BMP1, DMRTA1, TNFRSF10B, MBNL1, SYNJ2, GJD3, GGN, FBXO32, TPST2, CYP2U1, EZR,
PDLIM7, TRAM1, TICAM2, NHSL3, CD151, SNX33, CATSPER1, EVC, ERCC6, FAM86DP, RAB13, BAX, SPEG, PHLDB1, GCNT1, STX4, GALNT1, DLG1, MMP2, DCBLD2, MGAT4B, CHIC2, MYOF, NAT1, PSAP,
IFIH1, PSMD4P1, PDLIM1, GLIPR1, AC234582.2, LATS2, ABC13-48559800H2.1, ANTXR1, GNPTAB, SLC29A1, PYROXD2, QSOX1, VIM, FZD6, LAMB1, EIF2AK4, DSTN, TM4SF1, PPP1R9B, FZD2, NGF, FRMD6, COPZ2, MYH9, RASSF9,
TMEM171, FAM20C, GPX8, ANXA7, LXN, CCDC190, KRT86, GBP3, TBC1D2B, NFE2L2, PTPN14, ACVR1, NR2F2, LMNA, C1RL, FAH, MYL12A, SPOCD1, ATP10D, ANO10, CHPF2, ZNF503, RP11-10K17.3, TM9SF3, MGST1,
PKP2, STK17B, RIN1, CALHM2, NDST1, BTN3A3, TRIOBP, FN1, CMTM7, PARP3, SMAD7, INHBA, ALDH1B1, TGFB1I1, HYCC1, SLC26A4, CBLN3, PXDN, TK2, RP1-199J3.5, SEPTIN10, RHOA, RPS6KA2, CAV1, IGFBP6
